TG(24:1(15Z)/14:1(9Z)/18:4(6Z,9Z,12Z,15Z))
Homo sapiens, Harmonizome dataset HMDB Metabolites of Enzymes

Link: http://www.hmdb.ca/metabolites/HMDB52039
Set type: metabolite
Association: protein-metabolite associations by manual literature curation
Measurement: association by literature curation

Genes (34):
- DGAT2 (diacylglycerol O-acyltransferase 2)
- MOGAT2 (monoacylglycerol O-acyltransferase 2)
- APOA5 (apolipoprotein A5)
- PNLIPRP1 (pancreatic lipase related protein 1)
- PLB1 (phospholipase B1)
- MOGAT3 (monoacylglycerol O-acyltransferase 3)
- CD36 (CD36 molecule (CD36 blood group))
- MTTP (microsomal triglyceride transfer protein)
- CPT1B (carnitine palmitoyltransferase 1B)
- MGLL (monoglyceride lipase)
- APOE (apolipoprotein E)
- PNPLA3 (patatin like domain 3, 1-acylglycerol-3-phosphate O-acyltransferase)
- P4HB (prolyl 4-hydroxylase subunit beta)
- CETP (cholesteryl ester transfer protein)
- CEL (carboxyl ester lipase)
- APOC3 (apolipoprotein C3)
- CES1 (carboxylesterase 1)
- APOA4 (apolipoprotein A4)
- APOA1 (apolipoprotein A1)
- SLC27A1 (solute carrier family 27 member 1)
- PNLIPRP2 (pancreatic lipase related protein 2 (gene/pseudogene))
- LIPE (lipase E, hormone sensitive type)
- PNPLA4 (patatin like domain 4, phospholipase and triacylglycerol lipase)
- MOGAT1 (monoacylglycerol O-acyltransferase 1)
- PNLIP (pancreatic lipase)
- LIPA (lipase A, lysosomal acid type)
- LIPG (lipase G, endothelial type)
- LPL (lipoprotein lipase)
- APOB (apolipoprotein B)
- CPT1A (carnitine palmitoyltransferase 1A)
- LIPF (lipase F, gastric type)
- DGAT1 (diacylglycerol O-acyltransferase 1)
- CPT2 (carnitine palmitoyltransferase 2)
- LIPC (lipase C, hepatic type)
